Set: RING1
Organism: Homo sapiens
Source: Harmonizome dataset MSigDB Cancer Gene Co-expression Modules
Set type: co-expressed gene
Association: gene-gene associations by co-expression of genes across collections of microarray samples
Measurement: gene expression by microarray or RNA-seq
ring finger protein 1. This gene belongs to the RING finger family, members of which encode proteins characterized by a RING domain, a zinc-binding motif related to the zinc finger domain. The gene product can bind DNA and can act as a transcriptional repressor. It is associated with the multimeric polycomb group protein complex. The gene product interacts with the polycomb group proteins BMI1, EDR1, and CBX4, and colocalizes with these proteins in large nuclear domains. It interacts with the CBX4 protein via its glycine-rich C-terminal domain. The gene maps to the HLA class II region, where it is contiguous with the RING finger genes FABGL and HKE4. [provided by RefSeq, Jul 2008] (NCBI Entrez Gene Database, 6015)
Link: http://www.broadinstitute.org/gsea/msigdb/cards/GCM_RING1

Genes (110):
- AAMP (angio associated migratory cell protein)
- AANAT (aralkylamine N-acetyltransferase)
- ABCC1 (ATP binding cassette subfamily C member 1 (ABCC1 blood group))
- ADCYAP1 (adenylate cyclase activating polypeptide 1)
- ADRB3 (adrenoceptor beta 3)
- APOC3 (apolipoprotein C3)
- AQP2 (aquaporin 2)
- AQP7 (aquaporin 7)
- ASMT (acetylserotonin O-methyltransferase)
- AVPR1B (arginine vasopressin receptor 1B)
- BCAT2 (branched chain amino acid transaminase 2)
- BDH1 (3-hydroxybutyrate dehydrogenase 1)
- BECN1 (beclin 1)
- BNIP1 (BCL2 interacting protein 1)
- CCR9 (C-C motif chemokine receptor 9)
- CD8B (CD8 subunit beta)
- CENPI (centromere protein I)
- CHIC1 (cysteine rich hydrophobic domain 1)
- COL14A1 (collagen type XIV alpha 1 chain)
- COX10 (cytochrome c oxidase assembly factor heme A:farnesyltransferase COX10)
- CSN3 (casein kappa)
- DDX18 (DEAD-box helicase 18)
- DGCR6 (DiGeorge syndrome critical region gene 6)
- DPF2 (double PHD fingers 2)
- DRD1 (dopamine receptor D1)
- DRG2 (developmentally regulated GTP binding protein 2)
- DTX2P1-UPK3BP1-PMS2P11 (DTX2P1-UPK3BP1-PMS2P11 readthrough, transcribed pseudogene)
- EBI3 (Epstein-Barr virus induced 3)
- FANCC (FA complementation group C)
- FCGR2A (Fc gamma receptor IIa)
- FEV (FEV transcription factor, ETS family member)
- FUT2 (fucosyltransferase 2 (H blood group))
- GCGR (glucagon receptor)
- GH2 (growth hormone 2)
- GJA5 (gap junction protein alpha 5)
- GLA (galactosidase alpha)
- GPER1 (G protein-coupled estrogen receptor 1)
- GPR3 (G protein-coupled receptor 3)
- GRM4 (glutamate metabotropic receptor 4)
- GSTZ1 (glutathione S-transferase zeta 1)
- HMGA2 (high mobility group AT-hook 2)
- HTR1E (5-hydroxytryptamine receptor 1E)
- HTT (huntingtin)
- IDUA (alpha-L-iduronidase)
- IGKV7-3 (immunoglobulin kappa variable 7-3 (pseudogene))
- IKBKE (inhibitor of nuclear factor kappa B kinase subunit epsilon)
- INPP5J (inositol polyphosphate-5-phosphatase J)
- KRT31 (keratin 31)
- KRT32 (keratin 32)
- KRT35 (keratin 35)
- KRT6C (keratin 6C)
- LTK (leukocyte receptor tyrosine kinase)
- LYST (lysosomal trafficking regulator)
- MADD (MAP kinase activating death domain)
- MAPK3 (mitogen-activated protein kinase 3)
- MAPRE1 (microtubule associated protein RP/EB family member 1)
- MICB (MHC class I polypeptide-related sequence B)
- MIEF1 (mitochondrial elongation factor 1)
- MPP2 (MAGUK p55 scaffold protein 2)
- MVK (mevalonate kinase)
- MYBPC2 (myosin binding protein C2)
- MYH7 (myosin heavy chain 7)
- NEFL (neurofilament light chain)
- NFIC (nuclear factor I C)
- NGFR (nerve growth factor receptor)
- NR4A3 (nuclear receptor subfamily 4 group A member 3)
- NRF1 (nuclear respiratory factor 1)
- NTHL1 (nth like DNA glycosylase 1)
- NUP188 (nucleoporin 188)
- ODF1 (outer dense fiber of sperm tails 1)
- PDE6B (phosphodiesterase 6B)
- PLK1 (polo like kinase 1)
- PNMT (phenylethanolamine N-methyltransferase)
- PRKAG1 (protein kinase AMP-activated non-catalytic subunit gamma 1)
- PRKCG (protein kinase C gamma)
- PSG7 (pregnancy specific beta-1-glycoprotein 7)
- PTPN5 (protein tyrosine phosphatase non-receptor type 5)
- RAB33A (RAB33A, member RAS oncogene family)
- RABGGTA (Rab geranylgeranyltransferase subunit alpha)
- RENBP (renin binding protein)
- RING1 (ring finger protein 1)
- RNPS1 (RNA binding protein with serine rich domain 1)
- SCNN1G (sodium channel epithelial 1 subunit gamma)
- SDHC (succinate dehydrogenase complex subunit C)
- SF1 (splicing factor 1)
- SIGMAR1 (sigma receptor chaperone 1)
- SIRPB1 (signal regulatory protein beta 1)
- SLC16A1 (solute carrier family 16 member 1)
- SLC18A1 (solute carrier family 18 member A1)
- SLC29A2 (solute carrier family 29 member 2)
- SLC2A4 (solute carrier family 2 member 4)
- SMARCD1 (SWI/SNF related BAF chromatin remodeling complex subunit D1)
- SMARCD2 (SWI/SNF related BAF chromatin remodeling complex subunit D2)
- SP2 (Sp2 transcription factor)
- STIM1 (stromal interaction molecule 1)
- SUPT4H1 (SPT4 homolog, DSIF elongation factor subunit)
- TAF1 (TATA-box binding protein associated factor 1)
- TH (tyrosine hydroxylase)
- TIMM17A (translocase of inner mitochondrial membrane 17A)
- TLK2 (tousled like kinase 2)
- TMEM106A (transmembrane protein 106A)
- TMEM94 (transmembrane protein 94)
- TRIP13 (thyroid hormone receptor interactor 13)
- TTC1 (tetratricopeptide repeat domain 1)
- TTF1 (transcription termination factor 1)
- VPS72 (vacuolar protein sorting 72 homolog)
- WAS (WASP actin nucleation promoting factor)
- ZNF134 (zinc finger protein 134)
- ZNF76 (zinc finger protein 76)
- ZNF8 (zinc finger protein 8)
